Organism: Danio rerio
Source: FishEnrichr library Anatomy GeneRIF Predicted zscore
Set type: genes predicted for the term from their co-expression with genes already linked to it

Genes (29):
- amotl2a (angiomotin like 2a)
- boc (BOC cell adhesion associated, oncogene regulated)
- ccnd1 (cyclin D1)
- cdh2 (cadherin 2, type 1, N-cadherin (neuronal))
- cdon (cell adhesion associated, oncogene regulated)
- col4a5 (collagen type IV alpha 5 chain)
- dla (deltaA)
- dld (deltaD)
- dvl2 (dishevelled segment polarity protein 2)
- epha4a (eph receptor A4a)
- fbl (fibrillarin rRNA 2'-O-methyltransferase)
- gpc4 (glypican 4)
- lamb1a (laminin subunit beta 1a)
- mdka (midkine a)
- net1 (neuroepithelial cell transforming 1)
- notch3 (notch receptor 3)
- nrarpa (NOTCH regulated ankyrin repeat protein a)
- pcdh18b (protocadherin 18b)
- rbmx (RNA binding motif protein X-linked)
- sae1 (SUMO1 activating enzyme subunit 1)
- smarca4a (SWI/SNF related BAF chromatin remodeling complex subunit ATPase 4a)
- smo (smoothened, frizzled class receptor)
- sox11a (SRY-box transcription factor 11a)
- sox2 (SRY-box transcription factor 2)
- tfap2a (transcription factor AP-2 alpha)
- vangl2 (VANGL planar cell polarity protein 2)
- wls (Wnt ligand secretion mediator)
- wnt5b (wingless-type MMTV integration site family, member 5b)
- yap1 (Yes1 associated transcriptional regulator)

Gene list: presumptive midbrain hindbrain boundary
